Organism: Mus musculus
Source: Mouse Genome Informatics, Mammalian Phenotype annotations of single-gene genotypes

Genes whose perturbation gives this phenotype (2):
- Fshr (follicle stimulating hormone receptor): Fshr<tm1Mha>/Fshr<tm1Mha> PMID:10803590
- Ghr (growth hormone receptor): Ghr<tm1Jjk>/Ghr<tm1Jjk> PMID:12185100

Further genes annotated to more specific terms (11):
Adra1b, Bmi1, Csf1r, Gal, Gsx1, H3f4, Lhcgr, Nkx2-1, Sirt1, Tnf, Vip

Phenotype: abnormal testes secretion
anomaly in the production and/or release of hormones from testicular tissue
Identifier: MP:0002782
Synonyms: abnormal testicular secretion
Parent terms: is a abnormal sex gland secretion; is a abnormal testis physiology
Child terms with annotated genes: decreased testes secretion (11); increased testes secretion (1)
